Organism: Caenorhabditis elegans
Source: Alliance of Genome Resources curated wild-type expression

Genes expressed here (62):
- acr-5 (Acetylcholine receptor subunit alpha-type acr-5): (Nematoda Life Stage, in situ reporter) PMID:33378642
- bas-1 (Aromatic-L-amino-acid decarboxylase): (Nematoda Life Stage, in situ reporter) PMID:15287963
- C32B5.6 (Resolvase/invertase-type recombinase catalytic domain-containing protein): (Nematoda Life Stage, in situ reporter) PMID:11997343
- cam-1 (Tyrosine-protein kinase receptor cam-1): (Nematoda Life Stage, in situ reporter) PMID:10556063
- cat-1 (Major facilitator superfamily (MFS) profile domain-containing protein): (Nematoda Life Stage, immunohistochemistry) PMID:9870940
- cat-4 (GTP cyclohydrolase 1): (Nematoda Life Stage, in situ reporter) PMID:12135927
- ceh-100 (Homeobox domain-containing protein): (L4 larva Ce, expression assay) PMID:32814896
- ceh-14 (LIM/homeobox protein ceh-14): (Nematoda Life Stage, in situ reporter) PMID:26705699; (L4 larva Ce, in situ reporter) PMID:32814896
- ceh-21 (Homeobox protein ceh-21): (L4 larva Ce, in situ reporter) PMID:32814896
- ceh-30 (Homeobox protein ceh-30): (L4 larva Ce, in situ reporter) PMID:32814896
- ceh-38 (Homeobox protein ceh-38;One cut domain family member): (L4 larva Ce, in situ reporter) PMID:32814896
- ceh-39 (Homeobox protein ceh-39): (L4 larva Ce, in situ reporter) PMID:32814896
- ceh-41 (Homeobox domain-containing protein): (L4 larva Ce, in situ reporter) PMID:32814896
- ceh-44 (Homeobox protein cut-like ceh-44): (L4 larva Ce, expression assay) PMID:32814896
- ceh-48 (One cut domain family member): (L4 larva Ce, in situ reporter) PMID:32814896
- ceh-58 (Homeobox domain-containing protein): (L4 larva Ce, expression assay) PMID:32814896
- ceh-74 (Homeobox domain-containing protein): (L4 larva Ce, in situ reporter) PMID:32814896
- ceh-82 (Homeobox domain-containing protein): (L4 larva Ce, in situ reporter) PMID:32814896
- ceh-88 (Homeobox domain-containing protein): (L4 larva Ce, in situ reporter) PMID:32814896
- ceh-89 (Homeodomain-only protein): (L4 larva Ce, expression assay) PMID:32814896
- coel-1 (Tubulin-specific chaperone cofactor E-like protein): (Nematoda Life Stage, in situ reporter) PMID:24098140
- dkf-2 (Serine/threonine-protein kinase dkf-2): (Nematoda Life Stage, in situ reporter) PMID:19671928
- dop-5 (G-protein coupled receptors family 1 profile domain-containing protein): (Nematoda Life Stage, in situ reporter) PMID:27984591
- eat-4 (Major facilitator superfamily (MFS) profile domain-containing protein;putative vesicular glutamate transporter eat-4): (Nematoda Life Stage, in situ reporter) PMID:33378642; (Nematoda Life Stage, in situ reporter) PMID:24243022
- exc-7 (RRM domain-containing protein): (newly molted young adult hermaphrodite Ce, expression assay) PMID:32550450
- flp-10 (FMRF-Like Peptide): (Nematoda Life Stage, in situ reporter) PMID:15236235
- flp-12 (FMRF-Like Peptide): (Nematoda Life Stage, in situ reporter) PMID:33378642
- flp-22 (SPSAKWMRF-amide 3): (Nematoda Life Stage, in situ reporter) PMID:15236235
- gcy-18 (Receptor-type guanylate cyclase gcy-18): (Nematoda Life Stage, in situ reporter) PMID:16547101
- ins-1 (Insulin-like peptide INSL5): (Nematoda Life Stage, in situ reporter) PMID:17079685
- inx-19 (Innexin-19): (Nematoda Life Stage, in situ reporter) PMID:23093425; (Nematoda Life Stage, in situ reporter) PMID:33378642; 1 more
- lgc-38 (Gamma-aminobutyric acid receptor subunit beta): (Nematoda Life Stage, in situ reporter) PMID:27740909
- lgc-53 (Neur_chan_memb domain-containing protein): (Nematoda Life Stage, in situ reporter) PMID:27984591
- lgc-56 (Ligand-Gated ion Channel;Ligand-gated ion channel 50): (Nematoda Life Stage, in situ reporter) PMID:33378642
- lim-7 (LIM/homeobox protein lim-7): (L4 larva Ce, in situ reporter) PMID:32814896
- lin-29 (C2H2-type domain-containing protein;Zinc finger transcription factor lin-29): (L4 larva Ce, expression assay) PMID:30599092; (adult Ce, expression assay) PMID:30599092
- lin-41 (Protein lin-41): (Nematoda Life Stage, expression assay) PMID:35622497
- mbr-1 (Mblk-1-related factor 1): (Nematoda Life Stage, in situ reporter) PMID:33378642; (Nematoda Life Stage, in situ reporter) PMID:16139210
- mgl-2 (G-protein coupled receptors family 3 profile domain-containing protein): (Nematoda Life Stage, in situ reporter) PMID:31015396
- mir-234 (ncRNA): (3-fold embryo Ce, in situ reporter) PMID:31200102; (fully-elongated embryo Ce, in situ reporter) PMID:31200102; 2 more
- mls-2 (Homeobox protein mls-2): (L4 larva Ce, in situ reporter) PMID:32814896; (Nematoda Life Stage, in situ reporter) PMID:18316179
- mod-5 (Transporter): (Nematoda Life Stage, in situ reporter) PMID:21677178; (Nematoda Life Stage, immunohistochemistry) PMID:21677178
- nsy-7 (Transcription factor nsy-7): (L4 larva Ce, in situ reporter) PMID:32814896
- pdf-1 (Pigment dispersing factor homolog pdf-1): (Nematoda Life Stage, in situ reporter) PMID:33378642; (Nematoda Life Stage, in situ reporter) PMID:23143519
- pdf-2 (Pigment dispersing factor homolog pdf-2): (Nematoda Life Stage, in situ reporter) PMID:19686386
- poml-1 (PON (paraoxonase) and MEC-6 Like): (Nematoda Life Stage, in situ reporter) PMID:26941331
- snet-1 (Protein snet-1): (Nematoda Life Stage, in situ reporter) PMID:20929849
- sox-2 (HMG box domain-containing protein;Transcription factor sox-2): (Nematoda Life Stage, RNA in situ) PMID:26153233; (Nematoda Life Stage, in situ reporter) PMID:26341465
- srg-32 (Serpentine receptor class gamma): (Nematoda Life Stage, in situ reporter) PMID:29293491
- srg-58 (Serpentine receptor class gamma): (Nematoda Life Stage, in situ reporter) PMID:29293491
- srj-54 (Serpentine Receptor, class J): (adult Ce, in situ reporter) PMID:30599092
- srxa-14 (G-protein coupled receptors family 1 profile domain-containing protein): (Nematoda Life Stage, in situ reporter) PMID:29293491
- tax-6 (Serine/threonine-protein phosphatase 2B catalytic subunit): (Nematoda Life Stage, in situ reporter) PMID:11879652
- top-1 (DNA topoisomerase 1): (Nematoda Life Stage, in situ reporter) PMID:22452997
- tph-1 (Biopterin-dependent aromatic amino acid hydroxylase family profile domain-containing protein): (Nematoda Life Stage, in situ reporter) PMID:10676966; (Nematoda Life Stage, in situ reporter) PMID:33378642
- tyra-3 (G-protein coupled receptors family 1 profile domain-containing protein): (Nematoda Life Stage, in situ reporter) PMID:21412235
- unc-17 (Vesicular acetylcholine transporter unc-17): (Nematoda Life Stage, expression assay) PMID:30599092
- unc-86 (Transcription factor unc-86): (Nematoda Life Stage, in situ reporter) PMID:26705699; (Nematoda Life Stage, in situ reporter) PMID:33378642; 2 more
- vab-2 (Ephrin RBD domain-containing protein): (Nematoda Life Stage, in situ reporter) PMID:23979582
- zag-1 (Zinc finger E-box-binding homeobox protein zag-1): (Nematoda Life Stage, in situ reporter) PMID:30291162; (L4 larva Ce, in situ reporter) PMID:32814896
- zfh-2 (Zinc Finger and Homeobox;Zinc finger homeobox protein 4;Zinc finger protein): (L4 larva Ce, expression assay) PMID:32814896
- zig-3 (Zwei Ig domain protein zig-3): (Nematoda Life Stage, expression assay) PMID:11493519; (Nematoda Life Stage, in situ reporter) PMID:11809975

Structure: AIMR
Ring interneuron
Identifier: WBbt:0003969
Parent terms: is a head neuron; is a AIM; is a embryonic cell; part of ventral ganglion (post)
